Relations of Homo sapiens RELCH in curated interaction databases, through Pathway Commons

RELCH interacts with AATK (IntAct/BioGRID) [PMID 35384245]; APPL1 (BioGRID) [PMID 22863883]; ATG9A (BioGRID) [PMID 34369648]; B3GAT3 (IntAct/BioGRID) [PMID 26186194, 28514442, 33961781]; BACH1 (IntAct/BioGRID) [PMID 28514442, 33961781]; BRCA2 (BioGRID) [PMID 27433848]; CCNF (BioGRID) [PMID 36114006]; CDC37L1 (BioGRID) [PMID 22863883]; CEACAM16 (BioGRID) [PMID 33961781]; CFTR (IntAct) [PMID 36012204]; DENND6A (BioGRID) [PMID 34079125]; DYNLL1 (BioGRID) [PMID 33961781, 35271311]; DYNLL2 (BioGRID) [PMID 33961781, 35271311]; EPHA1 (IntAct/BioGRID) [PMID 28514442, 33961781]; FGFR1 (IntAct/BioGRID) [PMID 35384245]; GPR182 (BioGRID) [PMID 33961781]; HRAS (BioGRID) [PMID 30639242]; HSP90B1 (BioGRID) [PMID 22863883]; LAMP1 (BioGRID) [PMID 34079125]; LAMP2 (BioGRID) [PMID 34079125]; LAMP3 (BioGRID) [PMID 34079125]; LAMTOR1 (BioGRID) [PMID 34079125]; MCM2 (IntAct/BioGRID) [PMID 27173435]; MCM4 (IntAct/BioGRID) [PMID 27173435]; MCM6 (IntAct/BioGRID) [PMID 27173435].
RELCH interacts with MFSD4A (BioGRID) [PMID 33961781]; MOB3C (BioGRID) [PMID 37536630]; MTM1 (IntAct/BioGRID) [PMID 25659891, 27880917]; PCNA (BioGRID) [PMID 35831314]; PLEKHA4 (BioGRID) [PMID 31091453]; PLK1 (BioGRID) [PMID 25659891]; PTPN23 (BioGRID) [PMID 34761192]; RAB11A (IntAct/BioGRID) [PMID 29568061, 34079125, 37232246]; RAB25 (BioGRID) [PMID 37232246]; RAB2A (BioGRID) [PMID 34079125]; RAB4A (BioGRID) [PMID 34079125]; RAB5A (BioGRID) [PMID 34079125]; RAB9A (BioGRID) [PMID 34079125]; RAC3 (BioGRID) [PMID 31871319]; RHOH (BioGRID) [PMID 31871319]; RHOQ (BioGRID) [PMID 31871319]; SPAG9 (IntAct/BioGRID) [PMID 27173435]; STX6 (BioGRID) [PMID 34079125]; STX7 (BioGRID) [PMID 34079125]; TFRC (BioGRID) [PMID 34709727]; TGOLN2 (IntAct/BioGRID) [PMID 29568061]; TLK1 (IntAct/BioGRID) [PMID 27173435]; TRIM67 (BioGRID) [PMID 36215168]; TTC4 (BioGRID) [PMID 22863883]; UBAP1 (BioGRID) [PMID 22863883].
RELCH interacts with USP15 (IntAct/BioGRID) [PMID 27173435]; USP25 (BioGRID) [PMID 22863883]; VCP (BioGRID) [PMID 23383273]; ZNRD2 (IntAct/BioGRID) [PMID 28514442, 33961781]; ZRANB1 (BioGRID) [PMID 35944360]; ZUP1 (BioGRID) [PMID 29563501].
RELCH is in a complex with OSBP (CORUM) [PMID 29514919]; RAB11A (CORUM) [PMID 29514919].